Organism: Homo sapiens
Source: Enrichr library lncHUB lncRNA Co-Expression
Set type: genes whose expression correlates most with the named gene across public RNA-seq samples
Resource: https://amp.pharm.mssm.edu/lnchub/

Genes (100):
- A1BG (alpha-1-B glycoprotein)
- ABCC6 (ATP binding cassette subfamily C member 6)
- ACOT12 (acyl-CoA thioesterase 12)
- AGXT (alanine--glyoxylate aminotransferase)
- AKR1C4 (aldo-keto reductase family 1 member C4)
- ALB (albumin)
- AMBP (alpha-1-microglobulin/bikunin precursor)
- ANG (angiogenin)
- ANGPTL3 (angiopoietin like 3)
- APOA1 (apolipoprotein A1)
- APOA2 (apolipoprotein A2)
- APOC1 (apolipoprotein C1)
- APOC2 (apolipoprotein C2)
- APOC4-APOC2 (APOC4-APOC2 readthrough (NMD candidate))
- APOH (apolipoprotein H)
- APOM (apolipoprotein M)
- ARG1 (arginase 1)
- ASGR1 (asialoglycoprotein receptor 1)
- ASGR2 (asialoglycoprotein receptor 2)
- C17orf100 (chromosome 17 open reading frame 100)
- C4BPB (complement component 4 binding protein beta)
- C8B (complement C8 beta chain)
- C8G (complement C8 gamma chain)
- CA5A (carbonic anhydrase 5A)
- CCL16 (C-C motif chemokine ligand 16)
- CDO1 (cysteine dioxygenase type 1)
- CFHR1 (complement factor H related 1)
- CPB2 (carboxypeptidase B2)
- CYP2D6 (cytochrome P450 family 2 subfamily D member 6 (gene/pseudogene))
- DECR1 (2,4-dienoyl-CoA reductase 1)
- DPYS (dihydropyrimidinase)
- ETFB (electron transfer flavoprotein subunit beta)
- F10 (coagulation factor X)
- F13B (coagulation factor XIII B chain)
- F2 (coagulation factor II, thrombin)
- FGA (fibrinogen alpha chain)
- FGG (fibrinogen gamma chain)
- FGL1 (fibrinogen like 1)
- FTCD (formimidoyltransferase cyclodeaminase)
- FUOM (fucose mutarotase)
- GALK1 (galactokinase 1)
- GAMT (guanidinoacetate N-methyltransferase)
- GLTPD2 (glycolipid transfer protein domain containing 2)
- GLYCTK (glycerate kinase)
- GOLT1A (golgi transport 1A)
- GPT (glutamic--pyruvic transaminase)
- HAGH (hydroxyacylglutathione hydrolase)
- HAO1 (hydroxyacid oxidase 1)
- HGD (homogentisate 1,2-dioxygenase)
- HINT2 (histidine triad nucleotide binding protein 2)
- HJV (hemojuvelin BMP co-receptor)
- HPD (4-hydroxyphenylpyruvate dioxygenase)
- HPR (haptoglobin-related protein)
- HPX (hemopexin)
- HSD17B6 (hydroxysteroid 17-beta dehydrogenase 6)
- HSPB9 (heat shock protein family B (small) member 9)
- IGSF23 (immunoglobulin superfamily member 23)
- IL27 (interleukin 27)
- ITIH1 (inter-alpha-trypsin inhibitor heavy chain 1)
- ITIH3 (inter-alpha-trypsin inhibitor heavy chain 3)
- ITIH4 (inter-alpha-trypsin inhibitor heavy chain 4)
- LEAP2 (liver enriched antimicrobial peptide 2)
- MASP2 (MBL associated serine protease 2)
- METTL25 (methyltransferase like 25)
- MST1 (macrophage stimulating 1)
- NR1I3 (nuclear receptor subfamily 1 group I member 3)
- NUDT7 (nudix hydrolase 7)
- OSGIN1 (oxidative stress induced growth inhibitor 1)
- OTC (ornithine transcarbamylase)
- PAQR9 (progestin and adipoQ receptor family member 9)
- PGM1 (phosphoglucomutase 1)
- PIPOX (pipecolic acid and sarcosine oxidase)
- PLA2G12B (phospholipase A2 group XIIB)
- PLG (plasminogen)
- PLGLB1 (plasminogen like B1)
- PLGLB2 (plasminogen like B2)
- PON1 (paraoxonase 1)
- PRAP1 (proline rich acidic protein 1)
- PROC (protein C, inactivator of coagulation factors Va and VIIIa)
- PXMP2 (peroxisomal membrane protein 2)
- RARRES2 (retinoic acid receptor responder 2)
- RBP4 (retinol binding protein 4)
- RIDA (reactive intermediate imine deaminase A)
- SDS (serine dehydratase)
- SDSL (serine dehydratase like)
- SERPINA10 (serpin family A member 10)
- SERPINC1 (serpin family C member 1)
- SERPIND1 (serpin family D member 1)
- SLC27A5 (solute carrier family 27 member 5)
- SLC38A3 (solute carrier family 38 member 3)
- SMLR1 (small leucine rich protein 1)
- SPATA45 (spermatogenesis associated 45)
- SULT1A2 (sulfotransferase family 1A member 2)
- TF (transferrin)
- TFR2 (transferrin receptor 2)
- THPO (thrombopoietin)
- TM4SF5 (transmembrane 4 L six family member 5)
- TRIM55 (tripartite motif containing 55)
- VTN (vitronectin)
- ZNF511-PRAP1 (ZNF511-PRAP1 readthrough)

Gene set: LINC00535
